Organism: Sus scrofa
Source: Gene Ontology annotations
Aspect: biological process
Evidence codes: IEA electronic annotation

Genes annotated directly (1):
- A0A8W4FMC1: involved in, IEA

GO term: regulation of slow-twitch skeletal muscle fiber contraction
Any process that modulates the frequency, rate or extent of slow-twitch skeletal muscle contraction.
Identifier: GO:0031449
Synonyms: regulation of slow-twitch skeletal muscle contraction
Parent terms: is a regulation of twitch skeletal muscle contraction
Regulates: regulates slow-twitch skeletal muscle fiber contraction
